myotonic dystrophy type 2
Homo sapiens, Rat Genome Database disease ontology annotations

A myotonic disease that is characterized by myotonia and progressive, proximal muscle wasting and weakness affecting the skeletal and smooth muscles of the neck, shoulders, elbows and hips and has material basis in the autosomal dominant inheritance of the CNBP (ZNF9) gene containing an expansion of a CCTG repeat in intron one.

Identifier: DOID:0050759
Synonyms: proximal myotonic dystrophy; proximal myotonic myopathy; Ricker disease; Ricker syndrome
Parent terms: is a myotonic disease
Evidence codes: IAGP association of genotype and phenotype

Genes annotated directly (1):
- CNBP (CCHC-type zinc finger nucleic acid binding protein): IAGP from OMIM; IAGP from ClinVar PMID:25741868
